# CCDC88A

Organism: Homo sapiens
Source: miEAA, NPInter mature

microRNAs (54):
hsa-miR-101-3p, hsa-miR-103a-2-5p, hsa-miR-105-3p, hsa-miR-1197, hsa-miR-1208, hsa-miR-1244, hsa-miR-132-3p, hsa-miR-141-3p, hsa-miR-142-3p, hsa-miR-144-3p, hsa-miR-151a-3p, hsa-miR-154-3p, hsa-miR-200a-3p, hsa-miR-205-3p, hsa-miR-2054, hsa-miR-2113, hsa-miR-212-3p, hsa-miR-218-1-3p, hsa-miR-299-3p, hsa-miR-29a-3p, hsa-miR-3119, hsa-miR-3173-3p, hsa-miR-33a-3p, hsa-miR-340-3p, hsa-miR-362-5p,
hsa-miR-375-3p, hsa-miR-380-3p, hsa-miR-4282, hsa-miR-485-3p, hsa-miR-487a-3p, hsa-miR-493-3p, hsa-miR-495-3p, hsa-miR-500b-5p, hsa-miR-509-3-5p, hsa-miR-517-5p, hsa-miR-532-3p, hsa-miR-539-5p, hsa-miR-548c-3p, hsa-miR-548k, hsa-miR-548l, hsa-miR-548m, hsa-miR-548n, hsa-miR-556-3p, hsa-miR-567, hsa-miR-5688, hsa-miR-590-3p, hsa-miR-622, hsa-miR-624-3p, hsa-miR-627-5p, hsa-miR-636,
hsa-miR-7-1-3p, hsa-miR-7-2-3p, hsa-miR-760, hsa-miR-889-3p
